Organism: Rattus norvegicus
Source: miEAA, GO Annotations indirect mature

microRNAs (12):
- rno-miR-138-5p
- rno-miR-140-5p
- rno-miR-200a-3p
- rno-miR-206-3p
- rno-miR-27a-3p
- rno-miR-27b-3p
- rno-miR-31a-5p
- rno-miR-34a-5p
- rno-miR-378a-3p
- rno-miR-433-3p
- rno-miR-93-5p
- rno-miR-9a-5p

microRNA set: nuclear receptor binding (GO:0016922)
